Organism: Gallus gallus
Source: Gene Ontology annotations
Aspect: biological process
Evidence codes: IEA electronic annotation

Genes annotated directly: involved in, IEA (8):
APPL2 FER PRR5L RCC2 GNA12 RAC1 RFFL SDC4

Further genes annotated to more specific terms (9):
HYAL2, DDR2, MACIR, BAG4, ITGB1, PRKCE, THBS1, DMTN, ITGB1BP1

GO term: regulation of fibroblast migration
Any process that modulates the rate, frequency or extent of fibroblast cell migration. Fibroblast cell migration is accomplished by extension and retraction of a pseudopodium.
Identifier: GO:0010762
Synonyms: regulation of fibroblast cell migration
Parent terms: is a regulation of cell migration
Regulates: regulates fibroblast migration
Child terms with annotated genes: positive regulation of fibroblast migration (6); negative regulation of fibroblast migration (4)
